# mitochondrial inner membrane peptidase complex

Organism: Xenopus laevis
Source: Gene Ontology annotations
Aspect: cellular component
Evidence codes: IEA electronic annotation

Protease complex of the mitochondrial inner membrane, consisting of at least two subunits, involved in processing of both nuclear- and mitochondrially-encoded proteins targeted to the intermembrane space.

Genes annotated directly (1):
- immp2l.L (inner mitochondrial membrane peptidase subunit 2 L homeolog): part of, IEA

Identifier: GO:0042720
Synonyms: mitochondrion inner membrane peptidase complex
Parent terms: is a inner mitochondrial membrane protein complex; is a serine-type endopeptidase complex
